Organism: Homo sapiens
Source: Harmonizome dataset Pathway Commons Protein-Protein Interactions
Set type: interacting protein
Association: protein-protein associations from low-throughput or high-throughput protein-protein interaction data
Measurement: association by data aggregation

Genes (8):
- CCNB1 (cyclin B1)
- CDK1 (cyclin dependent kinase 1)
- CDK6 (cyclin dependent kinase 6)
- CNEP1R1 (CTD nuclear envelope phosphatase 1 regulatory subunit 1)
- CTDNEP1 (CTD nuclear envelope phosphatase 1)
- NFATC4 (nuclear factor of activated T cells 4)
- PPARA (peroxisome proliferator activated receptor alpha)
- UBC (ubiquitin C)

Gene list: LPIN1
lipin 1. This gene encodes a magnesium-ion-dependent phosphatidic acid phosphohydrolase enzyme that catalyzes the penultimate step in triglyceride synthesis including the dephosphorylation of phosphatidic acid to yield diacylglycerol. Expression of this gene is required for adipocyte differentiation and it also functions as a nuclear transcriptional coactivator with some peroxisome proliferator-activated receptors to modulate expression of other genes involved in lipid metabolism. Mutations in this gene are associated with metabolic syndrome, type 2 diabetes, and autosomal recessive acute recurrent myoglobinuria (ARARM). This gene is also a candidate for several human lipodystrophy syndromes. Alternative splicing results in multiple transcript variants encoding distinct isoforms. Additional splice variants have been described but their full-length structures have not been determined. [provided by RefSeq, May 2012] (NCBI Entrez Gene Database, 23175)
Link: http://www.ncbi.nlm.nih.gov/gene/23175
